HOXD9
Homo sapiens, Harmonizome dataset JASPAR Predicted Human Transcription Factor Targets 2025

homeobox D9. This gene belongs to the homeobox family of genes. The homeobox genes encode a highly conserved family of transcription factors that play an important role in morphogenesis in all multicellular organisms. Mammals possess four similar homeobox gene clusters, HOXA, HOXB, HOXC and HOXD, located on different chromosomes, consisting of 9 to 11 genes arranged in tandem. This gene is one of several homeobox HOXD genes located at 2q31-2q37 chromosome regions. Deletions that removed the entire HOXD gene cluster or 5' end of this cluster have been associated with severe limb and genital abnormalities. The exact role of this gene has not been determined. [provided by RefSeq, Jul 2008] (NCBI Entrez Gene Database, 3235)

Link: https://ncbi.nlm.nih.gov/gene/3235
Set type: transcription factor
Association: target gene-transcription factor associations predicted using known transcription factor binding site motifs
Measurement: association by computational motif search

Genes (2500):
ZDHHC4 H4C15 H3C7 GSTP1 GYPE BCL11B H2BC4 CD163L1 OR4F17 H2AC11 SLC38A1 RGS18 PRR20E SPATA31A3 SYT17 PCDHGA5 GPR65 OPN1MW3 SPRR2E CLEC1B MAPK7 KLRC2 OR10G8 TTR PSKH2
SRRM5 SCN3A DLC1 EPC1 PCDHA6 UGT2B10 HBB GNAT3 AASDHPPT TMLHE MS4A12 OR1L8 LRRC2 OR4L1 DUSP28 SEMA3A TRIM49D2 EFCAB9 CPAMD8 CABS1 HMSD GLMN MAGED2 FSTL5 OR14A16
EVI5 GALNT3 STEEP1 NT5E STAP1 SPINK13 POSTN PRPS1L1 OR8H1 CFH TCEAL6 UBN2 SHOC2 PRL EXO5 EQTN AGR2 ATP23 PCDHA9 OR8U1 OR13A1 CP EYS GUCA1C CLCA4
KRTAP20-2 GARIN6 TTI2 ANKUB1 CARD8 ABCA10 PCDHA4 MKRN3 MAGEB18 SEPTIN8 OTOGL TOR1AIP1 OR5T3 OR6Y1 C3AR1 SCML4 INSYN2B CNOT2 SCG2 GPR34 CD1E ZNF521 ALDOB TAS2R50 CENPS-CORT
SLITRK6 PMF1-BGLAP CLEC4G ABCA9 SLC25A46 ADH1B OR6C68 SP8 ASB11 RAB14 TAS2R20 ITGB5 ZNF800 ZNF175 PLPPR3 PCDHA10 OR2M2 ZNF664 ST18 OR8H2 SPNS1 IRF1 RNASE9 GPR141 RPL38
PDHX INSL5 PPP1R26 ARTN HOXC6 SAP30BP RECQL5 CATSPERT ABCB1 H2AC4 THSD1 BPIFA1 SLC13A1 CYLC2 NOL6 LRRC19 DYDC2 FAM228A OR5L1 OR2A2 ENAM TFEC OR2C3 TNFSF13B AGR3
ASIC5 CRYGS MMP27 BAAT SMR3B KLRC3 NAV3 LPAR4 TAS2R42 NUBP2 FKBP1B WDCP MNS1 WTAP MTRFR SLAMF7 ZBTB10 OR51M1 AMTN SULT1C4 TRPC6 XAGE2 STPG2 NDNF GOLPH3L
BORCS7 RAB11A TIRAP PCDHA5 MIER3 FAM135A VN1R1 DDX19A RGS21 OR56B4 GNAO1 ASCL3 PCDHA11 ABCA6 SORBS2 CTSV DDI2 CMC4 TLR7 PAGE2 DEFB112 ZNG1B ZNF546 GJA9 OR5W2
PCDHGB4 SLC5A12 MYLK4 ROS1 LGALS12 HLA-DQB2 HOMER2 SYT1 PCDHA8 ZNF224 ZNF268 TAX1BP1 P2RY12 OR8G1 BMX VNN1 ENPP3 CHORDC1 PAGE2B MED23 FGF12 MEF2C PMEL PRDM9 ADAM21
SYNJ2BP KRTAP19-1 SENP5 SLCO1B3 SNRNP27 MS4A6E SLC19A1 IFNK UFL1 CCDC169-SOHLH2 DBF4 SPOCK1 CYP4Z1 DNTT ZNF217 ADAMTS6 GALNT5 KRTAP2-3 STEAP2 OR10G4 OR2A25 DNAAF4 CRISP1 PSMA7 REPIN1
CFHR5 VN1R2 FKBP7 XIRP2 ADAMTS12 F13B GFRAL NPIPB3 NPIPB4 CRYAB COX7B2 CALHM4 OMD POLR1B KCNJ8 ADGRF4 COX7A2 ZIM3 PCDHB7 ELAVL2 MUL1 ADH1A NSG1 PTPRC SUCNR1
OPN3 OR2L2 TLR1 TLR6 TINAG TET2 ZNF706 WDTC1 ANO5 PTPRU REG4 ATG4D SELENOP TMEM244 GPT2 APBB1IP HMGCR CRB1 IQCF3 CAVIN4 RNF138 PCDHA2 MCM8 CPE SCN1A
FIP1L1 LPL PTPRB SPATA7 TMPRSS4 SPATA12 SLITRK1 SERPINI2 GABRA2 ZNF317 MAGEB10 CASP9 KRTAP13-4 PCDHB12 DDB2 ARL14 OR10G7 EBF1 SCGB3A2 IL33 PCDHGA12 SLC4A4 PCDH17 OR5H6 MARK1
TCEAL2 INPP4A KNL1 RNF128 KRTAP19-6 SLC2A11 SPATA31A7 SPATA31A1 SPATA31A5 OR6C74 CXCL8 PCDHB8 USP47 NPIPB7 RAP1A AP3S1 EBLN1 MMP12 OR6C6 NEB DMRT2 SPINK1 DEFB108B DCAF11 LRRTM3
OR2T6 NME9 PLEKHA5 ARL14EP NUDT19 TAB1 GUCY2C CD53 DTYMK ZDHHC23 GPHN RBM7 FOLH1 MDFIC2 NANOS1 OR5V1 KRTAP10-11 JAKMIP2 CDADC1 PTP4A1 TMPRSS11A OR6C3 SLCO6A1 PHOX2B OR5AS1
RAB37 COX16 SYNJ2BP-COX16 TMIGD1 MBOAT4 ECT2L SLCO1B1 APOL3 PELI2 SMAD4 ANTXRL RIPOR2 RFLNB PCDHA7 NUDT13 ADH7 TYRO3 VN1R5 XCL1 TLR3 OR2M7 PPP2R3B OR8I2 SNX2 RBP7
DEFB109B OR2T8 CDH19 AFF1 OR52N4 METAP1 MALRD1 GPRC5D CABLES1 DUSP14 SLF1 PHYH NOSTRIN SLC38A11 SIRAL2 OR5L2 ASDURF TSLP PLSCR4 FKTN PACRG TMPRSS11B KLRF1 CYP4A22 TARP
CNPY3 GOLGA1 ECM2 DIMT1 IPO11 CYLC1 IL36RN KCTD6 AFF3 POU5F1B OPRPN NOX3 CLDN12 TGFBR3 AGL USP20 ANKDD1B SENP8 RFTN2 N4BP2L2 GPR22 CRISPLD1 SNAPIN CFHR3 CFHR4
NADSYN1 DHCR7 PKN2 HNRNPH1 NEGR1 RASSF8 GPR149 KRTAP19-3 SLC25A40 ATAT1 OR4B1 ARL14EPL HTR3B NPIPB6 OR6C76 MMP13 OR4K14 FDCSP NAE1 SLC26A7 ANGPTL1 SLC17A3 CMKLR1 FABP5 IMMP1L
CASP5 GBP7 LDHD TMPRSS11F EPRS1 TAF2 CSNK2B ANKEF1 SNX27 NENF IBSP NSF LSM5 MYOT SLC7A13 GABRA1 HSD17B2 PTHLH MGAT4C CYP3A43 ANKFN1 SSR3 OR2L8 CRISP3 RTL9
IL2RA HAS2 MOK PITRM1 NVL CCDC70 C8A MIS18BP1 TENT2 MTO1 CGAS GPR85 OR2L5 OR51A7 ABCB5 PI4KB OR51A4 PPP1R9A KCNJ13 CNTN5 DDX53 CENPVL1 OR10J1 ANKH RYBP
RRH KANSL1 PRPSAP2 RBP3 OR56B2 BEST3 PROC BABAM1 DUT JPT1 KCNH8 UTS2 FABP2 MUC7 CRACR2A GFRA1 TBC1D19 H1-7 PDE1A CLASRP SDC2 TAB2 CELF2 CWF19L2 ACSM6
GNE LRTM3 METTL25 PLEKHG2 IGSF1 CYP7A1 F9 LRRN3 ZC3H12B ZC4H2 EPB41L1 RPS6KA6 EXTL3 ZCCHC3 ZC3H13 KRTAP22-1 TAF7L FAM246B CTLA4 CPLX4 RUNX2 TNKS ALG10B SPAG4 SPDYE8
PCDHGB3 DCX DNAJC16 NXF2B FBN2 EVI2A CTSO SPAG16 TECTB CRTAP ADAM20 CDK1 RBM14-RBM4 PPP4R3C RGS2 MRAS CSTPP1 OR4C16 FRS2 IL18 DIO2 KRTAP27-1 ZNF575 KLB OR4N4
OR4N4C PRORP BMPR1A TRIML1 PRKG1 APOL5 PWWP3A UHMK1 FHIP2B AIMP1 RUNX1T1 ATOH1 SLC39A13-AS1 RPAP2 SNRNP48 RAP1B PPARG ERBIN PDE4D FOXR2 SPTA1 HSPBAP1 SAMSN1 TNFSF15 LGALS13
TIA1 TMC1 PNLIPRP3 CELA2A ARL15 ZNF827 RXFP3 ARHGAP18 IL22 PGA4 PGA5 PYDC2 EBAG9 VEGFD HTR2A SPDYA BMAL1 CASP14 PCNX1 COBLL1 TANK SPATA31A6 CLCA2 PDK4 GSTO1
MS4A1 CNTN6 ZNF705A OIT3 LCE1E PFDN4 SNRPN ZFY H4C7 UGT2B28 GYPB PFKFB2 OR4P4 SLC35A3 MSANTD3 CLPSL2 ROPN1 STMN4 OR51Q1 BUB1B-PAK6 SULF1 PCDHA1 GOLGA8B ZRANB1 OR4C45
ERICH2 BRCC3 LAIR1 OR5M8 MEI4 FAM177A1 CUL4B TAB3 DPP10 ADAM18 GPR32 CALHM5 OR9H1 CRTAM SLC10A5 GALNTL6 DNAJC12 C1QTNF3 CEP44 OR2T1 STAMBP DDC COL3A1 CD4 COPS5
ZFP14 SLC39A10 MRPL40 TAAR6 F5 EVA1A LIPM RIMBP2 P2RY10 SH3BP5 MARCHF7 FERRY3 TMEM202 OR1A2 YKT6 MAT2B ERMARD DYNLT2 RSPH10B2 THEMIS TAS2R8 FER1L5 KRTAP4-3 ZNF225 TMEM17
H2BC11 OR5AP2 SSX4 PROSER1 APLP2 ADPRH NDRG1 PAGE5 CCDC66 COX5A PIERCE2 OR13D1 PRMT6 SIN3B WFDC10A TCAIM LPCAT3 DNAI7 TRAPPC3L WDR49 TERB2 SAP30 ANTXR2 OR5D13 OR51V1
GLYATL3 ZNF470 PCYOX1 OR6C65 FAM3B ANKRD22 DAW1 CCDC60 A4GNT RPL14 ZSCAN9 GJB3 SOCS2 HTR4 EFCAB13 HNF1A SHQ1 SERPINA3 ITGA6 CTAGE8 GAGE12B COL28A1 FAM3C ABCG1 TNFRSF19
PACRGL TIPARP SLC40A1 COL10A1 MS4A2 FYB2 OR9G4 PLN ING5 ODAM GCSAML BHMT2 NFATC4 ZCCHC8 ATP13A5 CLRN3 NANOS3 DMXL1 APCS SPINK14 ETS1 ACE2 TSPAN19 CC2D2B NPEPPS
REDIC1 OR5T2 B4GALT3 ARL6 AZIN2 SPAG1 FAM25G CARHSP1 NR2F1 OR1S2 GMNN LPA SLC35G6 CDY1 CDY2A TMPRSS11D OOSP2 ITGB6 SPATA9 RNASE3 UBTFL1 TYW2 TRMU WFDC11 IZUMO1R
RCOR3 UBE2NL ZNF679 DEFB131B NRG1 DHRS9 CHST7 OR51E2 OR51C1 GARS1 MRPS11 MRPL46 COL5A2 CCDC169 IL31RA LRP12 NSRP1 ZNF24 UNC80 MAP9 TRIM59 SERPINB10 PDZD9 ZNF215 WNT16
BDNF SPINK6 NUP205 SLC2A8 CLCA1 AP1AR CIITA AUH MAP2K5-DT NUDT10 OR52A1 ITFG1 KIFAP3 TRIM15 BAG3 CAPN7 BCKDK LEUTX SFI1 RPL30 DYNC1I2 ZBTB1 TAF11L12 TAS2R39 FABP4
ELMO2 PTPN2 TRIM69 XAGE1A OR5AR1 POLR2J3 PDYN HIPK1 MRPL47 NDUFB5 CFHR1 CREBRF CDKAL1 ZNF765 KRTAP21-2 PYDC1 S100G IFNB1 ITPR3 TNFAIP6 VWA2 BTN3A3 WWTR1 GALNT15 UQCRB
DACT1 ZNF662 OR5B3 OR13G1 MBD3L5 SF3B1 ZNF462 MYC MAP3K13 PARP8 KERA LRRC37A3 BTN3A1 SMN2 SMN1 SLC25A38 KRTAP9-1 TRHDE ELP4 LYZL1 ZSWIM8 SCYL2 UGT2A3 EXOSC9 LARP1B
FAM170A IRF2-DT MDFIC CALCB FNDC7 TMEM123 CLRN1 TNIP3 KIF2A MMP1 PMP2 RASSF9 ATG12 PAPPA ANKRD30B HERC2 CDPF1 MAPRE2 TRIP4 PCLAF GDPD4 NEBL NR2C2 OR10AD1 SAMD7
SMIM31 LRRC30 RBM27 ARF6 SUGT1 SRSF3 TRPM8 CALCOCO2 NDUFS4 TDO2 ZNF23 OR2L3 TECRL MREG RABIF ICE1 EIF2S3B ADORA3 SERPINF1 VANGL2 CNIH4 OR4A5 CCDC180 COX18 STEAP1
PFN4 LCE3C ATP6V1G3 TRPC7 OR14K1 ADTRP TRMT9B NECAP1 ALDH1A1 ZNF18 LRRC66 TBC1D8B OR8K3 FGB OR8K1 TASL RASGRP3 REXO5 IL27 OR8D2 NAT10 TRIM66 LOC105378220 GPR19 MASTL
GABPA GTF2E1 STX17 JCHAIN SLFN5 CLEC2D IFNE MED6 HTR2B DCAF8L2 OR5I1 AKNA SMR3A DORIP1 GCNT1 OR8U3 FGGY CAPZA2 PNLIP ADCY10 POU6F2 CDC7 LMAN1L PRDX5 SRFBP1
NDUFA5 FBXW10 FRRS1 LRRTM1 BLK LAMB3 NMS EID1 DPH3 ADAMDEC1 ARHGEF10 MIPEP MRPL44 PLEKHG7 CPLANE1 TG PDHA2 SPATA31C1 CALCRL NOD2 SLC7A8 GRID2 ABCA13 CDH10 TSPAN6
BAZ2B CD83 OR2K2 RAD52 ERC1 HEPACAM2 HTR3A PPM1B ANGPT2 IBA57 PLA2G1B FAM153A STOML3 CEP290 TMTC3 CHMP7 OR51A2 FITM1 CEACAM21 RXFP1 SYNPO2L SCARA3 CHD9NB PAN3 TPSB2
OR1B1 BHLHE41 OR11G2 CPHXL2 ZNF117 ERV3-1 NPNT THEM4 OR2J2 MBNL2 OR5P3 ANXA10 SCGB2A2 ZYG11A OCLN ZEB2 OR5B12 ALPG CTNNA3 TAS2R31 CDH11 PCDHB9 POLH AGAP4 DMAP1
TBR1 MSANTD5 LYRM1 ARFIP1 TMPRSS11E CD163 DTNA FMC1-LUC7L2 PRR23D2 ZNF687 SCN2A FBXL22 RPSA DNAJC15 LMBR1 TAGLN3 SLITRK5 OR6A2 SCARB2 TECTA CCT2 CIRBP OR52K2 TM6SF1 GRAMD1B
USP26 PCDHGA9 FUNDC2 AKAP9 ZNF124 MPHOSPH10 MCEE ZNF507 NFKBIZ OR2G6 BIRC3 SLC16A4 OR5B21 SELE UNC13B C2CD4A CXCL13 GPAM PKD2L2 OR6C1 OR56B1 SEPSECS KRTAP6-1 RTTN HIGD1C
RCAN2 SMIM9 OR56A5 UBAP1L FOXG1 DNAJC5G AVL9 MBD3L4 ZNF766 LURAP1L AWAT1 BRIP1 SLC52A1 PNKD CREBZF LMO7 FBXO34 BZW1 OSTN CSNK2A2IP WDR19 CFHR2 LMO3 CDC73 ALKBH8
APOC2 HJV OR2J1 SERPINB8 HLA-DQA2 DNM3 RBMXL2 RNF146 CADPS2 CD36 SENP7 VAX1 MCM5 HLA-G PRR27 PTPRQ ATP6AP1 FOXD4L3 MAGEA9 HNRNPC CDH18 CFLAR PRRX1 RXFP2 ANKRD37
PRPF3 TAS2R13 TOX4 PRAMEF6 PA2G4 AXDND1 TEKTL1 CPA6 OR8J2 EGF ASB14 CLDN17 MRPS30 RETREG2 TAS2R46 GATM AFG2B IGF1 DEUP1 RSPRY1 PSME3IP1 DGKB TMEM71 PGAP1 NKAPL
PPP1R9B SLC38A3 BMP10 VWA3A KIR3DL3 APELA RPTN MICAL2 C4BPA FIGN NR4A2 PRAMEF10 DPPA3 SGF29 CCDC159 PLPPR2 COX6B1 OR2M3 OCM GGPS1 BPIFB4 CTR9 CDC42SE2 FASLG RFX5
CZIB TANGO6 MED28 TOX SLC6A13 PCDHGA7 CLNS1A PCDHB14 OR4F15 CDC42EP1 SLC39A9 FOXD4L5 TMSB10 GSTA4 BCHE TMOD1 LANCL2 PCDHGA1 WFDC13 KRTAP19-8 MYT1L ZFP42 CCDC127 MOCS2 FAM9B
E4F1 ZFHX3 UGT3A1 IDS IER5 WNT8B GHDC PCDH15 TEX11 SPDYC L1TD1 FAT4 PIK3C2G CRIPT ZNF266 PAAF1 TMEM209 APOBEC3A_B MSH5 GRAMD2B OR2AP1 PIK3R3 FGF14 CNTNAP1 PGA3
TDRD7 TYW1B NEIL2 CDC6 HTR3E TRIM24 SIDT1 PTPRZ1 RAD17 CHIC1 THSD4 CSDE1 PTPMT1 EPX CAV1 DYNC2H1 ACKR4 OR5D14 ULBP2 WDR74 RNF8 NEU3 SPACA3 OR10S1 CLCN3
CFAP206 NPS IRF8 DNAJC6 GOSR2 TMEM69 OR5M9 H2BN1 ADAT2 PEX3 KCNRG SLC17A8 EFCAB5 GKAP1 OR4M2B DUS4L MSANTD3-TMEFF1 CALR3 ZBTB33 SLC5A4 INSL4 ZNF397 FAM32A YY2 SLC1A4
WIF1 NBPF12 OR5AK2 IRAG2 DDX25 PUS3 DCN URB1 PCDHB4 CTAGE15 TTC23L EPGN FCAR GUCY2F FEZF1 LRIT2 FBXO47 DDR1 OR5AC2 OR8H3 GLYATL2 OR51B4 SUMF2 GTF2I TTC17
TMEM140 TYRP1 DCPS SPATA16 RHCE MED19 FYCO1 UMPS COIL TMEM100 FAM234B CNEP1R1 KANSL3 ESCO2 ABCA8 FOXR1 TMSB4X PLXNA4 HIKESHI DRC8 TYW5 TRIM51G OR6C70 DGKH SLC31A2
TRMT11 ETFRF1 CRPPA ZNF483 GPX2 FBXL7 GDNF PAX9 SLC26A4 TJP2 GSTM5 OR6N1 SSMEM1 STARD5 ZNF705B KRTAP19-7 SPATA31D1 OR13C8 CDK16 VTA1 ATP5MC2 VCAM1 MROH9 HNRNPL OR52E2
MGST3 GRPR DSG3 PPP1R12B PCDHGA6 MTMR2 FIG4 RBMY1E RBMY1D SPINK5 GRAP2 PTRH2 IL2 NOX4 SLU7 AKR1C1 ACOX3 PCDHGB2 PCNX4 FRK LYZ TBC1D32 ZKSCAN8 TUT1 LYNX1-SLURP2
CAPN13 AKR1A1 DLX6 MYRFL TRO KRT13 OR4K5 PTGR2 AAR2 AK2 CDH26 HAO1 ALDH8A1 RORA PPP1R2B G6PC2 SCN8A RNASE7 GMNC XAGE5 ZNF596 VWC2L ZC3H12D NFE2L1 DMTF1
ECRG4 EXOSC3 TJAP1 ZNF649 ARSL SPATA18 HYAL4 TBCA BFAR PARN OR10A6 MECR AP1M1 IFNA8 RBMY1F P2RY6 GRINA MIA3 OR8A1 RRAGB BRS3 NOPCHAP1 PAMR1 ANKRD53 TAS2R40
FAABTP DUSP12 GTPBP8 TTC5 ANKRD1 FLACC1 NDUFAF5 UBE2U MFN1 DSPP ZNF716 LRRC39 KRT31 GSN CENPF OR2AK2 ALX1 LRCH3 LIPI SF3B3 FZD6 DHODH SPATA31D4 SPATA31D3 TLR8
BCO2 KDM5D FXR1 PGAP6 CLDN8 NOL7 DMAC1 KRABD1 PRIM2 SUGCT HIPK3 ZNF135 PM20D2 TCEAL4 NLRP1 ECSIT TRIM26 SLAMF6 PDPN OR10A5 PFKP KRTAP24-1 GSTA1 IL15 NRN1
SRPRB TMEM81 PPP1R3A MPG EIF5 AREG TMEM232 AIFM3 QSER1 STATH SMOX MYH4 CASP4 HELQ MRPS18C COL6A5 PROX1 LTBP1 PLEKHA6 MPP4 ENTPD1 TRIM44 IGFBP5 FGA MUC15
IL13RA2 KRTAP6-3 SLC26A3 SSU72 DNPEP TNFRSF11B TPH2 WDR20 HSP90AA1 COG5 CTNNB1 RAB6D TBX15 FGFBP1 SIRPD FGF16 HLA-DQA1 COPS7A PCDHGB5 CDC42EP3 ANKRD61 AKAP17A CPA5 CD84 AOAH
KPNA2 OR52P1 EPG5 AGO3 SPINT2 OR7E24 ARHGEF2 MPZ HAUS1 ATP5F1A MLF1 VPS41 CPNE2 DAAM2 CLEC20A FANCG BTN2A1 RPS4Y2 FMOD ASCL4 OR4C11 TRPC5OS ZC3HC1 TRIM64 RBM28
OR14L1 CBLN2 DUOXA2 SPZ1 KRTAP7-1 FAM216A PPARGC1A SOAT1 TTC12 DNAJB13 ATP6V0D2 TDG UQCC6 SPARCL1 MYOF MTERF3 CCPG1 CDCA4 RALGAPA2 DNAJC28 OR2D3 MAP3K19 SLC6A4 CFC1 SPDL1
EIF4A2 TMEM207 COPG1 RORB NEFM CDK8 C1S FOLR3 C1QTNF9 VIM CTSK TCEAL9 LENG1 CHGA NLGN4X ITSN1 CSTF3 SLC16A7 CBLN4 MACROH2A2 SGK3 DOC2A MS4A18 HID1 IL17RA
FAM168B ITLN1 IMPG2 DEFB105A OR4D9 DTX4 PPIL4 ZNF35 MAS1L EMC1 TIGAR ATF6 OR10C1 TMEM156 KRTAP20-3 KRT23 PECR SF3B2 TBX3 ANKRD55 CALM1 QRSL1 RTN4IP1 TM4SF1 UGT2A1
CYB5R2 YBX1 SDHB EXOC1 COX7B KRTAP10-8 UBE2E3 PSMC5 CFAP97D1 DGCR6L CES5A DCDC2B CR2 SFT2D1 MAGOHB OR5K1 CCNC PLEKHO1 VSTM2A ZNF548 ZNF235 GIPC3 NOTO THNSL1 GCLC
LRRC74A ANGEL1 OLFML2A TFAP2D PRAMEF26 CXCL10 OR4Q2 RBM41 SEMG2 RNF212B COG4 IKZF3 LRRC52 ZNF396 LEMD3 DEFB126 DARS2 CCL3L3 OR13C9 DSCAM LGALS14 ASRGL1 SMARCD1 RFPL4A RPF2
RPL27A NIM1K OR4C13 ARMCX1 STARD3NL PALMD SEC24A PLEKHA2 DET1 OR4F29 OR4F21 OR4F16 RBM23 GTF3C3 HPGDS STPG4 MS4A13 OR3A1 FAM13B RSPH9 EIF3F LRRK2 SPO11 GBE1 MYPN
ELP5 UFD1 IZUMO3 GNAI1 GLIPR1L1 TPT1 FHIT IBTK FOXN3 NAALAD2 CD200R1 TNXB DHDDS ARL4A LRIT3 DNAAF3 HNRNPCL4 RSBN1L SSB SASH3 HOXC12 ENPP4 LILRB1 CBR4 CD200
CDSN EED TMEM109 GRAMD1C NFATC2 CISD1 GID8 FBXL15 OR8D4 GMEB1 TIMELESS PP2D1 MGME1 ZNF417 DCAKD TIGD3 ZNF547 MIURF OVCH2 NCAPG OR12D1 CUX2 HDHD5 A2ML1 CREB3L1
PPP1R37 CFAP73 PPM1E PWWP3B ADRA1A MOGAT2 IVD OR10G9 FANCM OR52E6 SCGB2A1 MRPS10 ACTR6 CCZ1B DTD2 SLC15A5 ZBTB35 ERP27 CRYZ TYW3 NOTCH2 FIBIN PLSCR5 BPNT1 COMMD3-BMI1
COMMD3 PRDM13 IZUMO2 PEX26 IAPP RMND1 VNN2 SPATA31H1 FBXO27 TRAF1 POLG2 SLC39A8 GPA33 KLRC4 AARD TIGD4 DEFB131A MMRN1 IL25 WDPCP UGT2B7 SMIM20 HSD17B3 RRAD SP140
SPACA4 ECHDC1 BIVM-ERCC5 BIVM POGLUT2 EN1 SLC22A9 MKRN2OS CHAMP1 SLC25A2 VIT SCYGR5 SETD6 RBSN TAS2R3 CBL ZNF606-AS1 RBM33-DT CALU YPEL5 ARPP21 DCTN5 PALB2 ARMH3 CFAP68
TP63 ODF2L ARMC3 EMCN GRIA2 PCDHB6 KLRK1 DAND5 APOBEC2 ALG13 WASHC4 ERI2 ALDH1L1 TRIM51 BCL9 EYA4 CYSLTR1 TAS2R30 TRIM48 GPC5 VCPKMT RPS6KC1 S100B FAM174B PCDHB15
ANXA1 LYRM7 RPA3 TAS2R19 ZNF426 NTNG2 CETN1 HECTD2 CACNA1D CHRM5 MARS2 MBTPS2 PCDH10 NSUN3 OR11H7 RMDN1 PRKG2 USF1 COL21A1 ZSCAN5B ATP13A3 KRT20 EEF1E1 GLRA3 RUNDC3A
FAM156A ABCA12 KBTBD12 ARHGAP11A UBQLNL CNKSR3 TUSC3 TPSAB1 MICU1 DNM1L STX19 TARDBP TPP2 KIN CARD18 SYTL5 EVX1 OR1N2 LRRTM2 PMS2 AIMP2 KCNAB2 SMCO3 TATDN3 OLR1
METTL14 ARMCX3 ACYP1 GLRX2 HEPH CPA4 ITLN2 SEC62 RRAS2 SLC4A9 GPATCH1 TARM1 KCNV2 BNIP1 MINDY4B FNDC3B LYG1 ADGRF1 SLC7A9 TMEM88 UBR2 HADH SHD S100A7A DYNC2LI1
TRPS1 TOMM40 RHAG KIFC1 CEP126 CSRNP3 LRIG2 CEP85L DDX59-AS1 RSRC2 KNTC1 GPX4 EREG XDH PLA2G4C ZNF713 PCDHGC4 CACNG2 RNLS RSPH4A TENM3 MC2R POLR2K DHRS7C OR5A1
GYG1 ACTR2 MED13 ZNF197 EEF1AKMT4-ECE2 GADL1 SGCG TMED7-TICAM2 M1AP CNOT10 IRGQ FURIN OMG SERPINA9 OR5M3 IFI16 SPDYE16 RGS1 TMEM106A NEUROD6 OR51F2 H2BC13 XRN2 ATXN10 TXNIP
KRR1 BAHCC1 DEFB113 MRLN ARG2 KRTAP25-1 CETN3 SNX7 SUCO INSL6 TCP11 THBS1 LPGAT1 KIDINS220 TBXAS1 HEY2 FAM24A RB1CC1 CRIM1 FZD9 KDM2B MYL12B PLEKHA3 CPB2 ZNF623
OR6K6 SMIM30 KRT35 SPON1 AICDA STXBP5L GHRL OXNAD1 PSMD1 ZNF691 ZC3H4 MANEA MFAP5 ZNF366 H2BC18 GYS2 TAAR8 VDAC2 OR7C1 MYH1 MAGEB16 NCAM1 CYP2E1 MSX2 IGSF6
GABRB3 SYNPR NFILZ TAAR1 RPS27 IL17F OR9G9 SLC18B1 ZNF99 SPINDOC SELENOI MYRIP DIDO1 MPHOSPH8 CCNB3 ESR2 LAMB4 MFSD11 HOXB8 OR5D16 RGS4 NME2 MMACHC JCAD RPL15
TJP3 UBE2D2 MYH15 RAMP2 IQCJ ZNG1F MICU3 POF1B AMOTL1 LRRC63 MOGAT1 HTR3D TAS2R43 OR52J3 OR52N1 PSD4 DEFB105B TLK1 CYTIP METAP2 ANKRD66 ERMP1 KDM1B TPMT LRRC3B
CFAP300 ITPRIPL1 RBM42 ZCCHC18 FUT9 TASOR2 RNASE11 ITGAV ARID1B FOXD4L1 PROX2 TNNC1 RELB TMED6 TSHB BTAF1 ERVV-1 SNTG1 MUC19 PCDHB11 DMBT1 MIPOL1 ADAMTS19 EPCIP ANKRD31
ATP10B FHDC1 ERH YWHAQ ST8SIA1 OAS1 FUT3 DNMBP SECISBP2L CSTA CD28 ZNF300 GLYAT CCDC196 SAMD3 TMEM200A MLIP PTPRF SLC35C1 STRIT1 C1QB BEST1 EPCAM COPS3 TAF1C
TUBA1C MTF2 QPCT MKRN2 MS4A4E H2BC12L PAK4 FASTKD3 NHERF4 CLEC4C PGAM4 CFC1B OR4K2 PARD3 PXDNL MAGEB17 SPDYE12 OR10A3 PNN TAAR2 NKTR METTL2B ID3 PDSS2 SLC12A3
CITED2 CPSF6 SCGB1A1 SCHIP1 LDAH PSME1 ABLIM1 EPAS1 SYCP2 NUDT15 SUCLA2 RPF1 HAUS5 KRTAP19-4 PLA2G4A FAM117B ST6GALNAC5 CRIPTO3 GSTA3 EXD1 PRKAR2B BPY2C TLR4 ANKRD6 MAP1LC3C
LRRC31 TEX12 GPR82 CD160 MUC13 MCF2 GET3 OR51L1 TAC1 MS4A8 PABPC3 PRAMEF11 SAGE1 CDKN3 MLANA HSPA4 MED30 DENND4A XKR3 LAPTM4A NCK2 FOXD4 FOXD4L6 MUSK BARHL2
BMPR1B ZDHHC13 PTPRG SLC41A3 ARL17B DUSP19 MYOCOS HDAC9 LOC101928965 FKBP1C IVL KRT12 IFI44 OR5H15 TMIGD3 ABCA4 ACOT1 FAM47B FCER1A GRXCR1 STK4 PRH1 SMIM10L1 TAS2R14 YIPF1
NECTIN4 OGFOD1 RPGR MSS51 PPP1R36 TFF2 PCDHB16 ZRSR2 VAMP8 PTBP2 LOC102724023 PCDHB2 TMEM220 RCC2 PDE4DIP OR5AL1 NUDT4B AGPAT4 OR6C75 FAM107B CXCR5 PXYLP1 SEMA6A MINDY4 NUTM2G
ZNF234 TMEM144 TPH1 SRBD1 ERP29 BARHL1 KHDC3L TRPA1 TMED10 ZNF195 NAPEPLD TMEM214 VPS39 GPR52 OOSP1 CLIC1 SLC6A15 CYBB FOXD4L4 RAB6C KIF2C GLIPR1L2 GUF1 DGAT2L6 KIF23
EBLN2 AMPD3 MPP2 VHL UEVLD MISFA CBR1 RWDD2B MYH16 C1GALT1C1 RAD23A LRRIQ1 ADAM29 TXK PABPC1 BTN1A1 ERCC4 PRRG4 ZNF154 COA4 REG1A OR6K2 TSG101 MNDA SGCZ
KLHDC2 PYDC5 OR4N5 PIK3CA UPK3BL1 RPS21-DT TSHZ2 MRPL30 UBN1 BCL6 ZSCAN18 PRKAR1A GSDMC CRLF2 EDN1 IL3RA CREB5 BFSP1 DSTN SLC25A17 ENOX2 PNPLA7 SLTM PARK7 DHX29
MTREX ABCA1 REL ESD OR2B6 PIGT TMEM154 NABP1 TRPC1 UBR1 CCDC141 CAPN6 ZFP69B HEXIM2 LTV1 PCDHB13 SLC9B2 GRIN2D KDELR1 ARHGEF12 EEF2 COL19A1 AMBN ZNF415 PIKFYVE
PAFAH1B1 WDR17 SYT4 TMEM63B SUMF1 CLNK FMNL1-AS1 CCDC28A DYNAP OR4D10 HAVCR1 UXT EEF1B2 NDUFS1 CHAC2 NOL11 HIF1AN PSMB1 ANKRD42 SSBP3 INPP1 SOS1 PHF6 SH2D1A HINT3
RARS1 SLC30A10 TXLNG IL6ST FANCC ZNF791 IL20 TCTA CABYR CD46 TMEM170A RNF220 AOX1 RBM34 PEX7 MAST2 COQ5 G2E3 CLDN14 ARL6IP5 PRAMEF7 KIF24 STRADB TMEM236 GLYATL1B
KRT26 CHMP1B PCDHA13 TGM5 ELP3 UNG ILF2 POU2AF2 SEH1L FZD10 OR2F1 VSNL1 TAFA1 TOP2A ASB5 CEBPZOS VSTM4 KCTD16 YIPF5 CLEC4F KCNMB3 IL32 SLC10A2 PUF60 OR51G2
